K-252A
Homo sapiens, Probes & Drugs

Targets (10):
- PRKCB (protein kinase C beta): biochemical pActivity 6.33
- MAP3K11 (mitogen-activated protein kinase kinase kinase 11): biochemical pActivity 7.89
- MAPT (microtubule associated protein tau): biochemical pActivity 5.5
- PIM1 (Pim-1 proto-oncogene, serine/threonine kinase): biochemical pActivity 6.82
- MAP3K10 (mitogen-activated protein kinase kinase kinase 10): biochemical pActivity 7.35
- INSR (insulin receptor): biochemical pActivity 6.68
- RORC (RAR related orphan receptor C): biochemical pActivity 5.5
- MAP3K9 (mitogen-activated protein kinase kinase kinase 9): biochemical pActivity 7.66
- IGF1R (insulin like growth factor 1 receptor): biochemical pActivity 6.33
- PDGFRA (platelet derived growth factor receptor alpha): biochemical pActivity 6.37
